Gene list: Echovirus E20 VP3
Species: Homo sapiens
Database: Enrichr library Virus-Host PPI P-HIPSTer 2020
Set type: human proteins that interact, or are predicted to interact, with a virus or viral protein
Resource: http://phipster.org/

Genes (36):
CSMD1, FBLN7, NPM1, TERF2, CSNK2A2, FN1, CFHR1, ICAM4, CD8A, EP300, GABBR1, ITGA4, GRB2, CFHR3, STAT3, BAG3, SRC, CSNK2A1, CD46, VCAM1, SELP, CFHR4, CFHR5, C4BPB, BRCA1,
CSMD2, SRPX, ICAM5, ITSN1, ICAM1, CD55, ATP1B1, SVEP1, STAT1, CD101, CFH
